# Cappapp

Organism: Caenorhabditis elegans
Source: WormBase anatomy annotations

Embryonic cell of pedigree Cappapp.

Genes expressed here (3):
- pha-1 (F-box domain-containing protein;FTH domain-containing protein): WBPaper00002047
- hcp-3 (Histone H3-like centromeric protein hcp-3): uncertain, WBPaper00005281
- hlh-1 (Myoblast determination protein 1 homolog): WBPaper00001358; WBPaper00002044

Identifier: WBbt:0006406
Parent terms: is a body wall muscle cell from C lineage; is a embryonic cell; is a DLL muscle
